Organism: Homo sapiens
Source: DGIdb

Targets (7):
- NR1I2 (nuclear receptor subfamily 1 group I member 2): PharmGKB
- CYP2C19 (cytochrome P450 family 2 subfamily C member 19): DTC
- CYP2D6 (cytochrome P450 family 2 subfamily D member 6 (gene/pseudogene)): DTC
- CYP2C9 (cytochrome P450 family 2 subfamily C member 9): DTC
- CYP1A2 (cytochrome P450 family 1 subfamily A member 2): DTC
- AR (androgen receptor): DTC, TEND, TTD, TdgClinicalTrial
- CYP3A4 (cytochrome P450 family 3 subfamily A member 4): DTC

Compound: CYPROTERONE
